Organism: Homo sapiens
Source: ChEA3 tissue library, muscle
Content: genes co-expressed with the factor in samples of this tissue

Co-expressed genes (300):
CEP350, AKAP9, ZNF780B, VPS13A, PCM1, N4BP2L2, KANSL1L, UBN2, MYO9A, ICE2, APC, BRD10, MED13, RALGAPA1, ZNF573, ZNF782, DMD, NHLRC2, BRWD1, ANKAR, TUT4, USF3, ROCK2, USP47, HECTD1,
LNPEP, GPATCH2L, VPS13C, PTPN4, UBE3A, ASH1L, SLC60A2, HERC1, ZNF248, BLTP1, ATF7IP, ZNF17, DOP1A, SCAF8, TOGARAM1, SNX13, CCDC66, VPS8, KLHL24, IKZF2, PIAS2, ZNF808, USP24, ZNF283, AC096949.1,
ZNF507, ZNF721, CH17-472G23.4, ZNF44, ZFX, BCLAF3, ADAM20, CDKAL1, CLASP1, ZNF543, PPP1R9A, C6orf163, ZBTB37, RIF1, ATG2B, TDRD3, UBR2, MLH3, SP4, ZNF776, MDN1, ELF2, PRKAA2, ZNF772, MGA,
ZC3H6, TTN, ZNF407, ELK4, CEP85L, WDR7, BAZ2B, ZNF234, TMEM14EP, ZNF510, SPPL2A, PPP6R3, EPC1, VPS13D, ABCC9, SENP6, NEK10, CARF, ATP8A2P2, PTPRQ, FBXW7, GIGYF2, ZNF91, TCP11L2, LRIG2,
ZNF33A, HOOK3, NAA25, ANKRD26, DYRK1A, ZNF606, XIAP, MTR, ZNF280D, TTC21B, PEX13, YTHDC2, ZNF844, JAK2, SRMP2, BIRC6, RP11-213G2.3, CHD9, KMT2C, NEB, TNKS2, RP11-1023L17.1, CLASP2, VEZT, HIPK3,
GCFC2, SALL4P7, SOX6, ATP8A1, AC006994.1, MTPAP, RICTOR, LRP6, TATDN2P3, ATAD2B, TAS2R30, CAMSAP2, PEX1, RBSN, USP15, TRIP11, UNC13B, RAB11FIP1P1, TSPYL6, SPG11, USP34, DMXL1, GOLGA4, SPATA31G1, ZNF577,
NRDE2, SMAD4, PCDHGA8, RTTN, SCAI, CMYA5, CENPC, B3GALNT2, XPO4, ZBTB20, TTBK2, ESCO1, ZNF546, RP11-177N22.2, FANCM, CPLANE1, FNIP1, ERBIN, NEK4, RP11-18B3.2, ZNF548, DPH6, DDI2, ZNF568, SHPRH,
ZNF236, ANKRD12, ZNF790, GAPVD1, BMPR1A, CTD-2540L5.9, ZNF680, DZIP3, PCMTD1, KCNRG, HELZ, RBM12B, LIFR, FRY, MLANA, MORC3, ZNF644, PKD2L2, ABCA5, PYGO1, KRIT1, RP11-5N19.3, TULP4, NAA16, INO80D,
ICA1L, KIF1B, NFIB, CACUL1, AKAP6, TMEM131L, LCOR, KRT18P31, RC3H1, GREB1L, LONP2, ICE1, PCDHGB8P, PHIP, RMND5A, VCPIP1, ZBTB44, ZNF514, ZNF417, ACOX1, SETD2, DDX18P5, SCAF11, CRYBG3, MDM4,
ANO5, HERC2P9, BPTF, ERCC6L2, ITIH6, ZNF250, NOL9, ZFYVE26, CEP192, ZFP30, MBNL1, ZNF605, PDE4DIP, UNC13C, SIM1, SANBR, ARFGEF1, TPRXL, MKRN5P, OTUD7B, ATRX, RP11-9J18.1, LTN1, ZNF264, CLK4,
RBM41, PLCL2, AMY2B, UBR1, BDP1, MRPS30, SCAPER, RP11-454F8.2, NCOR1, ZNF141, FILIP1L, ZNF441, RP11-93L14.1, KCNJ2, ZNF440, TPP2, PNPT1P1, AGBL1, PPP1R3A, LRRC37A2, METTL25, PDSS1P1, SLCO5A1, AC003989.4, ZNF233,
PHC3, BMP2KL, RANBP2, ANK2, MED13L, TNRC6B, YBX1P3, ZNF549, ZNF615, NCOA2, SSH2, RB1CC1, REV1, TSC1, TET2, MAPKAPK5, ZNF774, FANCC, PHB1P12, ZNF101P2, KMT5B, ZDBF2, UBR3, DICER1, SYNE1

Transcription factor: ZNF594 (zinc finger protein 594)
